PD120664
Homo sapiens, Probes & Drugs

Targets (14):
- AMPC: biochemical pActivity 4.0
- APAF1 (apoptotic peptidase activating factor 1): biochemical pActivity 4.53
- CAWG_05553: cellular pActivity 6.12
- FFP: biochemical pActivity 4.5
- FTL (ferritin light chain): biochemical pActivity 4.85
- HTT (huntingtin): biochemical pActivity 4.65
- KMT2A (lysine methyltransferase 2A): biochemical pActivity 5.28
- MAPK1 (mitogen-activated protein kinase 1): biochemical pActivity 4.45
- MAPT (microtubule associated protein tau): biochemical pActivity 4.57
- MEN1 (menin 1): biochemical pActivity 5.28
- MITF (melanocyte inducing transcription factor): cellular pActivity 5.04
- NPSR1 (neuropeptide S receptor 1): biochemical pActivity 4.9
- RORC (RAR related orphan receptor C): biochemical pActivity 4.65
- XBP1 (X-box binding protein 1): biochemical pActivity 5.0
